# positive regulation of protein catabolic process

Organism: Saccharomyces cerevisiae S288C
Source: Gene Ontology annotations
Aspect: biological process
Evidence codes: IDA direct assay; IEP expression pattern; IMP mutant phenotype

Any process that activates or increases the frequency, rate or extent of the chemical reactions and pathways resulting in the breakdown of a protein by the destruction of the native, active configuration, with or without the hydrolysis of peptide bonds.

Genes annotated directly (6):
- MAC1 (Mac1p): involved in, IMP PMID:12011036
- AMA1 (Ama1p): involved in, IMP PMID:21118994
- RPT2 (proteasome regulatory particle base subunit RPT2): involved in, IDA PMID:15135049
- SAN1 (ubiquitin-protein ligase SAN1): involved in, IEP PMID:21211726
- RPT1 (proteasome regulatory particle base subunit RPT1): involved in, IDA PMID:15135049
- CDH1 (Cdh1p): involved in, IDA PMID:17178718

Further genes annotated to more specific terms (7):
YET2, CDC20, YET1, RPN10, RPN11, RSP5, YET3

Identifier: GO:0045732
Synonyms: positive regulation of cellular protein breakdown; positive regulation of cellular protein catabolic process; positive regulation of cellular protein catabolism; positive regulation of cellular protein degradation; positive regulation of protein breakdown; positive regulation of protein catabolism
Parent terms: is a positive regulation of catabolic process; is a regulation of protein catabolic process; is a positive regulation of protein metabolic process
Regulates: positively regulates protein catabolic process
Child terms with annotated genes: positive regulation of proteasomal protein catabolic process (6); positive regulation of ubiquitin-dependent protein catabolic process (9)
